# RFX5 human tf ARCHS4 coexpression

Organism: Homo sapiens
Source: Enrichr library ARCHS4 TFs Coexp
Set type: genes whose expression correlates most with the named gene across public RNA-seq samples
Resource: http://amp.pharm.mssm.edu/archs4

Genes (299):
ACIN1, ACSS1, ADAR, ADPGK, AKT1, ANAPC2, ANKRD33B, ANP32A, APH1A, ARHGAP30, ARHGAP4, ARHGAP45, ARHGDIA, ARHGEF2, ASXL1, ATP13A1, ATP2A3, ATXN2L, ATXN7L3, AXIN1, BCL2, BLK, BLTP2, BRD2, BTK,
BTLA, CARD11, CARMIL2, CCAR2, CCDC88C, CCR2, CCT3, CD19, CD22, CD37, CD48, CD53, CD74, CD79A, CHAD, CHERP, CHTF8, CICP16, CIITA, CLASRP, CLK2, CLUH, CMTR1, CNOT1, CPSF7,
CREBZF, CSK, CYBC1, CYTH1, DAZAP1, DBNL, DCAF15, DEF6, DENND4B, DHX37, DHX38, DHX9, DIAPH1, DIDO1, DOCK2, DUS1L, DUSP22, E2F4, EDC4, EDEM1, EEF1A1, EEF1G, EEF2, EIF3B, EIF3G,
EIF4B, EIF4G1, EIF4H, ELK1, EMB, EML3, ENTR1, ERAP1, ESYT1, EWSR1, FAM53B, FCER2, FCRLA, FNBP1, FUS, GANAB, GCN1, GCSAM, GIMAP3P, GIT2, GLULP5, GPR132, GPR150, GRK2, GRK6,
GTF3C1, HCFC1, HCLS1, HDAC1, HDGF, HLA-DMA, HLA-DMB, HLA-DOA, HLA-DPA1, HLA-DQB1, HLA-DRB1, HMGXB3, HNRNPL, HNRNPUL1, HTT, IKZF1, IKZF2, IL9R, ILF3, INCENP, INHCAP, INO80E, INPP5D, INPPL1, IRAK1,
IRF4, IRF5, ISY1-RAB43, ITGA4, JADE2, KCNAB2, KDM2A, KDM5C, KHNYN, KHSRP, KIAA0040, KLF13, LAPTM5, LCP1, LGALS9, LMNB1, LPXN, LY75, MACROH2A1, MAP4K1, MAZ, MCM2, MCM3AP, MED12, MKNK2,
MOGS, MS4A1, MTA2, MYBBP1A, MYO1G, MYO9B, NCAPD2, NCKAP1L, NDOR1, NELFB, NEMP1, NEURL4, NFKB2, NOP14, NOP53, NOP9, NPEPL1, NRROS, NT5C2, NUP205, NUP210, OSBPL9, PARP1, PARVG, PAX5,
PCED1A, PCNX3, PES1, PFKL, PHB2, PI4K2B, PIEZO1, PIK3CD, PIP5K1A, PKN1, PLEKHA2, PLEKHF2, PLEKHO1, POLG, POLR1B, POM121, PPAN, PPAN-P2RY11, PPP1R9B, PPP6R1, PRPF19, PRPF8, PRRC2A, PTBP1, PTDSS1,
PTK2B, PTPN1, PTPN6, RAB35, RALY, RAPGEF1, RASGRP2, RAVER1, RBBP4P4, RCC2, RCSD1, REPIN1, RFTN1, RNF126, RNF167, RNF40, RP11-330H6.5, RP11-747H12.7, RPL10A, RPL12, RPL23AP42, RPL29, RPL4, RPL7A, RPS17,
RPS2, RPS2P5, RPS4X, RPS6, RPSA, RSRP1, RUNX3, SART1, SASH3, SENP3, SEPTIN6, SEPTIN9, SETDB1, SF1, SHKBP1, SLC7A5P1, SMARCD1, SMARCD2, SMCR8, SMG5, SNRNP200, SNRNP70, SNRPA, SP140, SRRM2,
SRRT, SRSF1, STAT1, STAT4, STAT6, STT3B, SUPT5H, SYK, SYMPK, SYNGR2, SYVN1, SZRD1, TAF15, TAP2, TCF3, TELO2, TFDP1, TFEB, TKT, TMC6, TMC8, TMEM238, TMEM259, TOR3A, TRABD,
TRAF3, TRAF5, TRAF7, TRAPPC10, TRIM25, TRIM28, TTC7A, TXNDC11, TYK2, U2AF2, UBA7, UBTF, UNC45A, UPF1, USP19, WDFY4, WDR6, WDR81, WIPF1, XPO5, ZBTB9, ZNF598, ZNF687, ZNF740
